Organism: Homo sapiens
Source: Probes & Drugs

Targets (20):
- ACVR1 (activin A receptor type 1): biochemical pActivity 6.34
- BMP2K (BMP2 inducible kinase): biochemical pActivity 5.07
- CSNK2A2 (casein kinase 2 alpha 2): biochemical pActivity 5.1
- FLT3 (fms related receptor tyrosine kinase 3): inhibitor; biochemical pActivity 7.36
- GAK (cyclin G associated kinase): biochemical pActivity 5.06
- HASPIN (histone H3 associated protein kinase): inhibitor; biochemical pActivity 7.47
- IRAK3 (interleukin 1 receptor associated kinase 3): biochemical pActivity 7.58
- KCNH2 (potassium voltage-gated channel subfamily H member 2): biochemical pActivity 6.01
- PDGFRB (platelet derived growth factor receptor beta): biochemical pActivity 5.79
- PIM1 (Pim-1 proto-oncogene, serine/threonine kinase): inhibitor; biochemical pActivity 8.15; cellular pActivity 6.7
- PIM2 (Pim-2 proto-oncogene, serine/threonine kinase): inhibitor; biochemical pActivity 6.44; cellular pActivity 6.44
- PIM3 (Pim-3 proto-oncogene, serine/threonine kinase): inhibitor; biochemical pActivity 7.16
- PKN1 (protein kinase N1): biochemical pActivity 4.45
- PRKAG2 (protein kinase AMP-activated non-catalytic subunit gamma 2): biochemical pActivity 7.64
- RET (ret proto-oncogene): biochemical pActivity 5.49
- RPS6KA6 (ribosomal protein S6 kinase A6): biochemical pActivity 4.62
- SIK2 (salt inducible kinase 2): biochemical pActivity 5.21
- SLK (STE20 like kinase): biochemical pActivity 5.45
- STK10 (serine/threonine kinase 10): biochemical pActivity 5.67
- YES1 (YES proto-oncogene 1, Src family tyrosine kinase): biochemical pActivity 6.1

Compound: SGI-1776
